Organism: Homo sapiens
Source: miEAA, miRTarBase mature

microRNAs (104):
hsa-miR-106a-5p, hsa-miR-106b-5p, hsa-miR-1206, hsa-miR-1234-3p, hsa-miR-126-5p, hsa-miR-128-3p, hsa-miR-129-5p, hsa-miR-1299, hsa-miR-150-5p, hsa-miR-17-5p, hsa-miR-186-3p, hsa-miR-193a-5p, hsa-miR-20a-5p, hsa-miR-20b-5p, hsa-miR-216a-3p, hsa-miR-218-5p, hsa-miR-27a-3p, hsa-miR-27b-3p, hsa-miR-29b-2-5p, hsa-miR-302a-3p, hsa-miR-302b-3p, hsa-miR-302c-3p, hsa-miR-302d-3p, hsa-miR-302e, hsa-miR-3149,
hsa-miR-3681-3p, hsa-miR-372-3p, hsa-miR-373-3p, hsa-miR-411-5p, hsa-miR-4252, hsa-miR-4524a-3p, hsa-miR-4524b-3p, hsa-miR-4668-5p, hsa-miR-4731-5p, hsa-miR-4735-5p, hsa-miR-4775, hsa-miR-4782-5p, hsa-miR-4793-3p, hsa-miR-4794, hsa-miR-4795-3p, hsa-miR-4803, hsa-miR-5007-3p, hsa-miR-508-5p, hsa-miR-5089-5p, hsa-miR-512-3p, hsa-miR-513a-5p, hsa-miR-516b-5p, hsa-miR-5193, hsa-miR-519d-3p, hsa-miR-520a-3p,
hsa-miR-520b-3p, hsa-miR-520c-3p, hsa-miR-520d-3p, hsa-miR-520e-3p, hsa-miR-520g-3p, hsa-miR-520h, hsa-miR-526b-3p, hsa-miR-548a-5p, hsa-miR-548ab, hsa-miR-548ad-5p, hsa-miR-548ae-5p, hsa-miR-548ak, hsa-miR-548am-5p, hsa-miR-548ap-5p, hsa-miR-548aq-5p, hsa-miR-548ar-5p, hsa-miR-548as-5p, hsa-miR-548au-5p, hsa-miR-548ay-5p, hsa-miR-548b-5p, hsa-miR-548bb-5p, hsa-miR-548c-5p, hsa-miR-548d-5p, hsa-miR-548h-5p, hsa-miR-548i,
hsa-miR-548j-5p, hsa-miR-548n, hsa-miR-548o-5p, hsa-miR-548w, hsa-miR-548y, hsa-miR-5589-5p, hsa-miR-559, hsa-miR-5701, hsa-miR-5706, hsa-miR-590-3p, hsa-miR-6128, hsa-miR-619-5p, hsa-miR-6506-5p, hsa-miR-6512-3p, hsa-miR-656-3p, hsa-miR-661, hsa-miR-664a-5p, hsa-miR-6720-5p, hsa-miR-6741-5p, hsa-miR-6742-3p, hsa-miR-6776-5p, hsa-miR-6823-5p, hsa-miR-6832-5p, hsa-miR-6853-3p, hsa-miR-7107-5p,
hsa-miR-766-3p, hsa-miR-7703, hsa-miR-875-3p, hsa-miR-93-5p

microRNA set: METTL8
